# Id3 (inhibitor of DNA binding 3)

Organism: Mus musculus
Source: TFLink, small-scale evidence

Targets (8):
- Smarcc1 (SWI/SNF related BAF chromatin remodeling complex subunit C1): inferred by curator [TRRUST]; PMID 15016815, 29087512
- Bglap2 (bone gamma-carboxyglutamate protein 2): inferred by curator [TRRUST]; PMID 29087512, 18287524
- Col1a2 (collagen, type I, alpha 2): inferred by curator [TRRUST]; PMID 16126788, 29087512
- Vcam1 (vascular cell adhesion molecule 1): inferred by curator [TRRUST]; PMID 23042815, 29087512
- Adipoq (adiponectin, C1Q and collagen domain containing): inferred by curator [TRRUST]; PMID 18669923, 29087512
- Alpl (alkaline phosphatase, liver/bone/kidney): inferred by curator [TRRUST]; PMID 29087512, 18287524
- Notch1 (notch 1): inferred by curator [TRRUST]; PMID 19605688, 29087512
- Runx2 (runt related transcription factor 2): inferred by curator [TRRUST]; PMID 29087512, 18287524
